Organism: Danio rerio
Source: FishEnrichr library GO Biological Process GeneRIF Predicted zscore
Set type: genes predicted for the term from their co-expression with genes already linked to it

Genes (129):
akap12b, anln, apela, arf5, asb11, aspm, asz1, atp2b1a, aurka, aurkb, avd, axin1, bmb, bmp15, bmp2b, brd2a, buc, caprin2, ccnb1, ccnb2, ccne1, cdc25b, cdh1, cdk2, cdk9,
cdt1, cenpw, cfdp1, chd7, chd8, cnot8, cnp, ctcf, ctnna1, ctnnb2, cxcr4a, cyp11a1.1, ddx39ab, desi2, dkc1, dtl, dvl2, eif4ebp3l, elavl1a, elavl2, epb41l5, epcam, esco2, ezh2, fbl,
foxh1, galnt3, gdf3, gdf9, gspt1l, hcfc1a, hdac1, her5, her7, hmmr, irx7, jmjd6, larp7, lbr, llgl1, lmo7b, lnx2b, lpar2b, mapk14a, micall2a, micall2b, mych, nanog, ncapd2, ncaph,
ninl, nipblb, nolc1, nucleolin, nusap1, ofd1, pak4, pcna, pias4a, pip5k1aa, piwil2, plk1, plrg1, poc1b, porcnl, pou5f3, prmt6, rac1a, racgap1, rarab, rbpja, ror2, ruvbl1, ryk, sall4,
sass6, slc16a3b, slc43a1a, smad2, smad5, smarca4a, smyd5, snai1a, snu13b, snw1, sox11b, sox19a, sox19b, sox3, ssrp1a, stm, tbp, tbx16, tdgf1, tmprss4a, tnpo2a, tor1, tp53, ttk, uhrf1,
unga, vgll4l, vox, vrtn

Gene list: regulation of meiotic cell cycle (GO:0051445)
